Disease: Laryngeal hypoplasia
Species: Homo sapiens
Database: DisGeNET, all sources
UMLS: C0431527
Class: Congenital Abnormality

Score 0.1 to 0.3 (7):
- KRAS (KRas proto-oncogene, GTPase)
- PRRX1 (paired related homeobox 1)
- SF3B4 (splicing factor 3b subunit 4)
- INTU (inturned planar cell polarity protein)
- CHD7 (chromodomain helicase DNA binding protein 7)
- FOXP4 (forkhead box P4)
- HYLS1 (HYLS1 centriolar and ciliogenesis associated)
